Organism: Homo sapiens
Source: Gene Ontology annotations
Aspect: biological process
Evidence codes: IDA direct assay

Genes annotated directly (1):
- SORD (sorbitol dehydrogenase): involved in, IDA PMID:8487505

GO term: xylitol catabolic process
The chemical reactions and pathways resulting in the breakdown of xylitol, a five-carbon sugar alcohol derived from xylose by reduction of the carbonyl group.
Identifier: GO:0051160
Synonyms: L-xylitol breakdown; L-xylitol catabolism; L-xylitol degradation
Parent terms: is a pentitol catabolic process; is a xylitol metabolic process
